Organism: Homo sapiens
Source: Harmonizome dataset NURSA Protein-Protein Interactions
Set type: interacting protein
Association: protein-protein associations by co-occurrence of proteins in complexes recovered using IP-MS
Measurement: protein complex by immuno-precipitation followed by mass spectrometry

Genes (6):
FRYL, ERC2, H2BC3, WNK1, E4F1, TTC7A

Gene set: MAPRE1
microtubule-associated protein, RP/EB family, member 1. The protein encoded by this gene was first identified by its binding to the APC protein which is often mutated in familial and sporadic forms of colorectal cancer. This protein localizes to microtubules, especially the growing ends, in interphase cells. During mitosis, the protein is associated with the centrosomes and spindle microtubules. The protein also associates with components of the dynactin complex and the intermediate chain of cytoplasmic dynein. Because of these associations, it is thought that this protein is involved in the regulation of microtubule structures and chromosome stability. This gene is a member of the RP/EB family. [provided by RefSeq, Jul 2008] (NCBI Entrez Gene Database, 22919)
Link: http://www.ncbi.nlm.nih.gov/gene/22919
